Organism: Homo sapiens
Source: ChEA3 tissue library, ovary
Content: genes co-expressed with the factor in samples of this tissue

Co-expressed genes (300):
AC008155.2, MYL2, RP11-320N7.1, RP11-347J14.4, RP11-467L19.8, RP5-1024G6.9, KRT18P43, RAX, RP11-844G16.1, RP11-393K19.1, CTD-2230M5.3, MTND2P6, RP4-725G10.3, CARTPT, FCF1P9, RPL23AP51, SDAD1P2, HMGB3P10, ASB16, TYRL, RP6-204F4.2, MTND1P36, RP11-471G13.2, RP5-947P14.2, GOLGA6L3P,
MRPL20P1, RP11-546M4.1, RP11-466J24.1, AC017078.1, RPS3AP43, RP11-342F21.1, GSTM5P1, RP11-3L10.3, PRB3, RP11-109N23.1, KRT18P4, NDUFB9P1, RP11-577N1.2, RP11-95J11.1, PADI6, IPO7P2, SLC22A6, FAM30B, RP11-84A14.6, GSTM2, AC073465.1, NSG2, KRT8P13, KCNMB3P1, OR52Z1,
TRAV23DV6, USP12PX, ST13P19, TBC1D3P3, MYH7, FAM8A2P, CASS4, ARL2BPP2, RP11-289I10.2, MYBPC1, MYOM2, RPSAP16, RP11-641C17.4, ZPR1P1, RP11-311P8.2, CICP5, RP11-19G24.1, POPDC3, UBQLN3, AMHR2, RP11-81M19.1, ACTL9, HMGB1P7, TLE1P1, PALB2,
IL5, OR8B2, AC016716.1, RP11-204M4.1, RIMKLBP1, RP11-177B4.1, RP11-742D12.1, XIRP1, LMOD2, VSTM5, RP11-16F15.4, DUSP16, RP11-767N6.2, CKM, L3MBTL3, NCR1, RPSAP74, FAM86KP, MTND4P15, RP11-477J21.2, TRAV13-1, UNC79, OR10AD1, AC004987.10, CA3,
DGAT2L7P, CTC-563A5.4, HTR3E, RP11-44N12.4, ACTN3, MYH2, RPF2P1, BNIP3P36, PGK1P2, ELMO2P1, RP11-62C3.10, GMFBP1, AC083873.4, TNFRSF13B, TRIM50, ZNF570, TTN, EIF1P3, KCTD9P5, WDR37, AE000658.25, ODAD1, TACR2, TPT1P8, NPIPA7,
RCC2P6, HMGN1P30, H2AZP3, IGKV2-10, CARM1, MYLK2, OR5T1, OR4C50P, NDUFAB1P1, RP11-805L22.2, ABRA, PA2G4P3, AC073091.2, H2BW2, ACTN2, SMTNL1, MYL11, TESC, RP5-1021I20.4, CSRP3, KRT24, KRT18P63, C22orf31, SEC24A, KRT42P,
ACVR1C, SIRPG, AC092835.2, RP11-574E24.3, RP11-278J20.2, NINL, TNNT3, TNNC1, TAMALIN, PTPRVP, HNRNPA1P27, SEPTIN4, MTMR11, AC084219.2, AGGF1P10, GORASP1, UNC45B, OR5M6P, AC005176.2, CICP23, PRKCB, ZNF603P, DGKG, IZUMO2, RP11-159D12.5,
NPM1P29, GPIHBP1, DIRC3, RP11-211G3.2, LHX6, MAP3K7CL, TPD52L3, NEK5, HOMEZ, INGX, CACNA1S, CNTNAP3P5, IGKV1OR9-1, SPECC1L, SHC1P2, RP5-1047A19.6, C20orf96, RP11-12N13.1, NDUFB8P2, OTUD4P1, DNAI7, KLHL41, YES1P1, VEZF1P1, AC018641.7,
TET1P1, CTBP2, MRPS36P1, TPSAB1, CTD-2528L19.3, RP11-305E17.4, RP11-161H23.10, ZNF429, RP11-210N13.1, PTPRA, POU5F1P5, ZNF585B, SPC25, METTL27, NTMT2, NEB, AC062016.3, RP11-432I13.6, CH17-262H11.1, RP11-745H7.1, IGKV1-8, RP11-744K17.8, FDPSP2, RP11-453N18.1, FNTAP2,
TRIM64EP, RP11-887P2.3, RP11-353N4.5, TMF1, SRGAP2, IGLV8-61, AC140076.1, ST13P18, MTATP6P15, RP5-1049N15.2, GNRHR2P1, RP11-624J6.2, MTMR8, ECEL1, RP11-128A6.3, AGGF1P2, RPS20P22, TCP10L3, OR7E85P, RP11-1305N21.3, PRADC1P1, ZNF33BP1, RP11-359P18.6, RP11-1070B7.2, MTND6P22,
RP11-402P6.5, ZFP1, CAMK2A, HSPA8P5, PDLIM1P1, RP11-403D15.1, RP11-347C18.1, RBM15, PCDHB16, DHX8, ALOX12, RP11-456P18.2, RP11-384B12.3, PIP5K1P1, CTC-471F3.5, RP11-364B6.2, RPS3AP54, ANKRD26P4, GUSBP6, MTND5P31, PRNT, PYGM, CTC-209L16.1, RPL23AP62, RP11-177N22.2,
DNAJA1P5, RP11-76H14.2, SLC16A1P1, CUBNP2, RP1-106C24.1, ZFYVE9P1, IGLON5, MTND5P14, RP13-492C18.2, MAGEB4, RP11-1149M3.2, SIGLEC27P, RP11-857B24.3, PRF1, AC005077.8, MARCHF10, MTCO1P43, ATP5PDP2, AK3P2, RP11-374I15.1, TAS2R18P, OR7E46P, ZFR2, CHURC1-FNTB, THUMPD2

Transcription factor: ZNF792 (zinc finger protein 792)
